Organism: Homo sapiens
Source: CellMarker 2.0
Tissue: Fetal liver
Condition: normal

Marker genes (8):
- CD14 (CD14 molecule): experiment (PMID 16026547)
- CD34 (CD34 molecule): experiment (PMID 16026547, 25559936)
- GlycophorinA: experiment (PMID 16026547)
- IL3RA (interleukin 3 receptor subunit alpha): reported as CD123; experiment (PMID 16026547)
- KIT (KIT proto-oncogene, receptor tyrosine kinase): reported as CD117; experiment (PMID 16026547)
- PECAM1 (platelet and endothelial cell adhesion molecule 1): reported as CD31; experiment (PMID 25559936)
- PTPRC (protein tyrosine phosphatase receptor type C): reported as CD45; experiment (PMID 16026547)
- THY1 (Thy-1 cell surface antigen): reported as CD90; experiment (PMID 16026547)

Cell type: Hematopoietic cell, Fetal liver
Cell Ontology: CL:0000988
Papers: Characterization of cells in the developing human liver. Differentiation; research in biological diversity 2005 (PMID 16026547) | Induction of Hepatic and Endothelial Differentiation by Perfusion in a Three-Dimensional Cell Culture Model of Human Fetal Liver. Tissue engineering. Part C, Methods 2015 (PMID 25559936)
